# 17999412-GeneList

Organism: Homo sapiens
Source: Harmonizome dataset GeneSigDB Published Gene Signatures
Set type: PubMedID
Association: gene-PubMedID associations by PubMedID of publication reporting gene signature
Measurement: association by data aggregation

Genes (22):
AGL, CAMK2N1, CREBL2, DCPH1, DHX29, DUSP2, GALC, GALNT1, ITGBL1, LAMC2, LGALS8, LUM, PGRMC2, RAB2A, SEL1L, SLC2A10, SPOCK1, STS, TSPYL1, TTC3, UBE2J1, UBQLN2

Study: PMID:17999412
Link: http://genesigdb.org/genesigdb/signaturedetail.jsp?signatureId=17999412-GeneList
